microRNA set: Spta1
Species: Mus musculus
Database: miEAA, miRTarBase mature

microRNAs (7):
mmu-miR-1264-3p, mmu-miR-329-3p, mmu-miR-362-3p, mmu-miR-466f-3p, mmu-miR-466i-3p, mmu-miR-466m-3p, mmu-miR-466o-3p
